# dipeptidase activity

Organism: Sus scrofa
Source: Gene Ontology annotations
Aspect: molecular function
Evidence codes: IBA biological aspect of ancestor; IDA direct assay; IEA electronic annotation

Catalysis of the hydrolysis of a dipeptide.

Genes annotated directly (8):
- CNDP1 (carnosine dipeptidase 1): enables, IBA; IEA
- DPEP2 (dipeptidase 2): enables, IEA; IBA
- CNDP2 (carnosine dipeptidase 2): enables, IEA; IBA
- SCRN2 (secernin 2): enables, IEA
- SCRN3 (secernin 3): enables, IEA
- SCRN1 (secernin 1): enables, IEA
- DPEP1 (dipeptidase 1): enables, IDA (occurs in epithelial cell of proximal tubule) PMID:17615681; IDA PMID:8045301; IDA PMID:8823187; IEA; 1 more
- PM20D2 (peptidase M20 domain containing 2): enables, IBA; IEA

Shown not to apply (1):
- DPEP3 (dipeptidase 3): enables, IBA

Further genes annotated to more specific terms (5):
ACE, ADAM10, ADAM17, CPQ, PEPD

Identifier: GO:0016805
Parent terms: is a exopeptidase activity
Child terms with annotated genes: metallodipeptidase activity (8); proline dipeptidase activity (1)
